Organism: Homo sapiens
Source: Harmonizome
SNP-disease association p-values curated from published GWAS

TNRC6B, BET1L (female reproductive organ benign neoplasm)
FUT2, MS4A3, FUT6, CLYBL (vitamin b12 deficiency; A vitamin metabolic disorder that results from low blood levels of vitamin B12. (Human Disease Ontology, DOID_0050731))
KIF16B, SLC12A2, FGF12, CDKAL1 (ileal neoplasm)
TERT (idiopathic interstitial pneumonia; A pneumonia located_in the lung parenchyma of unknown cause. (Human Disease Ontology, DOID_2797))
CREBRF, PCSK7, BNIP1, APOA1, SIK3, LDLR (pyloric stenosis)
KIF16B, SLC12A2, FGF12, CDKAL1 (intestinal benign neoplasm; A gastrointestinal system benign neoplasm that is located_in the intestine. (Human Disease Ontology, DOID_4610))
CYP2C8 (ischemic bone disease; A bone disease that results_in an interruption of blood supply located_in bone. (Human Disease Ontology, DOID_0080008))
DNAAF9 (thrombocytopenia; A blood platelet disease characterized by low a platelet count in the blood. (Human Disease Ontology, DOID_1588))
JAK2 (myelodysplastic myeloproliferative cancer; A bone marrow cancer that results_in the overproduction of white blood cells. (Human Disease Ontology, DOID_4972))
TP53 (pigmented basal cell carcinoma)
CREBRF, PCSK7, BNIP1, APOA1, SIK3, LDLR (gastric outlet obstruction)
CREBRF, PCSK7, BNIP1, APOA1, SIK3, LDLR (hypertrophic pyloric stenosis; A pyloric stenosis characterized by the enlargement of the muscle surrounding the pylorus, causing severe projectile non-bilious vomiting. (Human Disease Ontology, DOID_12638))
SHROOM3, STAT6, ERICH5, SNTB1, DSG1 (eosinophilic esophagitis; An esophagitis characterized by inflammation involving eosinophils located_in esophagus. (Human Disease Ontology, DOID_13922))
TNRC6B, BET1L, KIF16B, SLC12A2, FGF12, CDKAL1 (benign neoplasm; A disease of cellular proliferation that results in abnormal growths in the body which lack the ability to metastasize. (Human Disease Ontology, DOID_0060072))
HCP5, HLA-DQB1, ST6GAL1, PPARG, ALG10B, MCTP2 (drug-induced hepatitis)

Collection: GWASdb SNP-Disease Associations
